Disease: Jacobsen Syndrome
Species: Xenopus tropicalis
Database: Alliance of Genome Resources disease annotations
Description: A chromosomal deletion syndrome that is characterized by growth retardation, psychomotor retardation, distinctive facial features, skeletal abnormalities, and isoimmune thrombocytopenia that has material basis in deletion of terminal chromosome 11q.
Identifier: DOID:0111723
Synonyms: 11q23 deletion disorder; 11q deletion disorder; 11q deletion syndrome; 11q terminal deletion disorder; chromosome 11q deletion syndrome; Jacobsen distal 11q deletion syndrome
Parent terms: is a chromosomal deletion syndrome; is a thrombocytopenia
Evidence codes: IEA electronic annotation

Associated genes (3):
- fez1 (fasciculation and elongation protein zeta 1): implicated via orthology, IEA based on Unc-76 (Dme)
- fez2 (fasciculation and elongation protein zeta 2 (zygin II)): implicated via orthology, IEA based on Unc-76 (Dme)
- jam3 (junctional adhesion molecule 3): implicated via orthology, IEA based on Jam3 (Mmu)
